Endothelial progenitor cell, Blood vessel
Homo sapiens, CellMarker 2.0

Cell Ontology: CL:0002619
Papers: Vascular morphogenesis by adult bone marrow progenitor cells in three-dimensional fibrin matrices. Differentiation; research in biological diversity 2008 (PMID 18177424) | Single-Cell Transcriptional Profiling of Aortic Endothelium Identifies a Hierarchy from Endovascular Progenitors to Differentiated Cells. Cell reports 2019 (PMID 31141696) | Resident vascular endothelial progenitor definition and function: the age of reckoning. Angiogenesis 2021 (PMID 34499264)
Tissue: Blood vessel
Condition: normal

Marker genes (7):
- BST1 (bone marrow stromal cell antigen 1): reported as CD157; experiment (PMID 31141696)
- CD34 (CD34 molecule): experiment (PMID 18177424, 31141696)
- KDR (kinase insert domain receptor): reported as VEGFR2; experiment (PMID 31141696); review (PMID 34499264)
- MCAM (melanoma cell adhesion molecule): reported as CD146; review (PMID 34499264)
- PECAM1 (platelet and endothelial cell adhesion molecule 1): reported as CD31; experiment (PMID 31141696); review (PMID 34499264)
- PROM1 (prominin 1): reported as CD133; experiment (PMID 18177424)
- VE-Cadherin: review (PMID 34499264)
